# immune system process

Organism: Homo sapiens
Source: Harmonizome dataset GO Biological Process Annotations 2015
Set type: biological process

Any process involved in the development or functioning of the immune system, an organismal system for calibrated responses to potential internal or invasive threats. (Gene Ontology, GO_0002376)

Genes (1682):
CFD TNFSF18 EGF CD55 ZNF3 RAB5B CACTIN VTN HLA-G SIGLEC14 TAX1BP1 RSAD2 ACOD1 PSMB10 OPRM1 LY96 CD300E CHIT1 VAV1 PSMC3 KIR2DS1 KIR2DS4 HLA-DMB MPZL2 TNK1
ATG7 DEFB127 JAGN1 PECAM1 AP3D1 CD1A TRAT1 BST2 NPFF PGLYRP1 OASL TNFAIP1 LTB DYNLL2 CD1D CXADR NRG1 BCAR1 STK11 PSMB4 FCN1 IL17A PREX1 HLA-DOB CCR6
PGLYRP4 CCL16 POLR3K PSMD5 IFIT3 TRIM28 POU2F2 FZD9 MSN MIF APOBEC3F ATP1B2 AGO3 CCL3 HOXB6 DCTN6 YES1 ADA ABI1 IRF7 IRF8 TIRAP AP1S3 TNFRSF4 BCL11B
SUGT1 CXCL3 CCL20 SLC7A11 CD80 DEFB131A PDGFA DDX3X MYO10 UBA7 CRISP3 PPP1R14B TRIM15 SP2 XCL1 BCL11A AQP9 GLG1 PAK2 DYNLL1 AIMP1 CHI3L1 FGFR4 FCRL4 PSMD1
EIF2AK2 SFTPD TLR7 ULBP2 DEFB115 DTX4 NLRC5 IL2RG ECSIT BIRC2 CLEC7A PRKCQ CHGA PLD2 THY1 CD58 PSME3 FCER1A ESAM AICDA S100A7 AP1S2 PRKAR1A RACGAP1 CSF3
NLRP3 L1CAM TNIP1 FOXP3 PDE4B ATP6V0A2 RPS6 IFNL3 FCGR3A HAMP IL1R2 CD300LG IFNA17 PROS1 CCL8 SEC61A1 KIF2C DEFB132 TNFSF15 PSMD12 CEACAM1 RBPJ TRIL SRPK2 INS
ITGB5 BAIAP2 ADGRE5 DMBT1 MS4A1 OTUB1 CD300A MBP TRIM25 LAX1 FGF10 ABL1 TOLLIP RELA SLC7A7 CTSS FGF1 C1R LILRA2 SEC61B MASP1 STYK1 BAD MAPK3 SOX4
AXL CXCR5 TNRC6B C7 RPS6KA1 IRAK3 IFIT1 IFNK ACTG1 MBL2 PRKCD PRKRA SEMA4D PTMS CASP1 TAP1 PSMA7 LST1 WNT1 CLEC2A CIITA CD79A LSM14A CFHR1 PKHD1L1
LYL1 TLR5 SECTM1 MAP2K3 SH2D1B DCTN4 SRC GZMA DEFB134 CERT1 ITPKB PRKAR2A DBNL CTNNB1 FGF19 OPRK1 MYO1C FLT3 PTGER4 PSMD3 HLA-DRB3 MEN1 DEFB128 IKZF1 SUSD2
PRKCA TICAM1 CD8B SOS1 MARCHF8 PRKD1 CD27 HSPD1 TKFC PHLPP2 DUSP7 BAX THEM4 DNAJC3 MAPKAP1 WNT4 KIR3DS1 OPRD1 DAB2IP RAC1 IFITM3 ADAM15 SOD1 DLG1 RGCC
LRRFIP1 TLR2 SPTBN2 LILRA1 TNF CSK NKX2-3 RAF1 GZMB MOV10 JMJD6 APLN CREBBP TREX1 RPS6KA3 PSME2 POLR2K NCOR1 GRB14 GZMH LCP1 CCL28 HMGB1 SKIL GIMAP1
CASP3 ERAP2 NFATC3 ITGB2 JAML TRAF6 CD93 CACNB3 TCF12 S100A12 CD1B NR4A1 TBK1 AP1M2 S100B MEF2C C1QB PPP3CA PRDX1 STXBP2 MNX1 ELMOD2 IL19 IRAK1BP1 CFP
TRIM14 CXCL12 CD1C ELMO1 PLSCR1 IL2RA PI4K2A MAPK8 ICOS FLT3LG JAK3 CARMIL2 PDE4D CASP10 SLAMF1 CXCR2 VAMP8 EXO1 PRKACB GPR183 SH2B2 TGFBR2 TLR6 NFAM1 HP
DYNC1H1 POLR3H IL27RA FCGR2C FGB ERBB4 CHID1 LIG4 CAMK4 CCR10 SQSTM1 TREM2 CD151 ADCY8 CCL1 FOS IFNLR1 IL7R MYD88 DCTN5 DEFB123 CD96 CCR4 HLA-DRA IL25
SPI1 PSMD6 APP IFNA10 TRAF3 CYBA SAR1B FCN3 RAB32 ITGAD SAMHD1 INPP5D TNFRSF14 FOXO1 CHRNB2 NRG4 MID2 MAP2K2 LILRB4 CYSLTR2 POLR2L WIPF3 ID2 PIK3CA FTH1
TNFRSF13B C8G GAB2 ACTR3 KRT1 FGF4 HLA-DRB4 UBE2A NCF2 PIK3R4 PRKACG PTK2 ITFG2 AP2S1 SDHAF4 PSMA8 PHLPP1 KRAS PSME1 IKZF3 CCND3 KIF4A NOTCH1 KLRG1 PIK3AP1
RAB10 LGALS8 UBE2D3 FGF16 NUGGC CNR2 CD46 CTSC IL36R PODXL IFNAR1 S1PR1 NCKAP1 CALCA MR1 MAP4K2 MAPK11 BCL3 IL6 IL1A IFIT2 CSF1R IRF3 F12 ATF2
ADCY1 NCR2 PLCG1 TINAG RNASE3 ARPC2 ITGA6 FGFR3 FASLG IL2 GP6 BCL10 TXNIP JCHAIN DEFB118 TRIM4 PSMC6 CLEC6A KLRC2 SPNS2 IL26 NCF4 PAX5 PCBP2 CTSF
CX3CL1 CCL14 ATG9A ERBB3 TAP2 IL1R1 PAK3 ANO6 DEFA6 TREML2 TNIP3 LCP2 RIPK1 POU1F1 GPAM NRAS CYLD ACTR1A VSIG4 SLC7A5 TNFSF14 IRF4 MAFB PTPN2 FYN
BLMH IFNA14 MARCO KLB OTUD5 ITGB3 ANXA1 IL7 OTUD7B AIM2 PPP2R5D FFAR3 HHEX MASP2 C8A CLEC4C CCL5 F2RL1 CDK6 RORC PSTPIP1 MARCHF1 XCL2 TFE3 MAPK9
RPS6KA5 DCTN2 C1QC GAS6 IFI16 DCAF1 SEC61A2 IKBKE MNDA LILRA4 CRACR2A ABL2 PELI2 CHRNA4 ANGPT1 RNF125 CD59 MECOM APOBEC3B LTA HELLS POLM PSMB3 GAB1 ACKR4
DNM2 TCF3 LILRA3 PLCL2 JAG2 MAPK7 TRIM22 MRGPRX2 AP1M1 TNFRSF11A CCR8 NOS2 LIG3 CXCR3 SEC23A TRIM35 CTSH UBE2N ABCC9 MS4A2 HSH2D IFNA5 THBS1 ADSS2 CCL2
CTNNBL1 CTSV FNIP1 AZU1 RNASE7 CXCL13 TNFSF8 BPIFB1 RC3H1 TYRO3 UNC13D IL15 PSMD11 SIRPA LOC102725035 SAA1 TNFSF4 LGALS1 CLTA CD209 POLR2E POLR3G MX2 DBH UMOD
PSMA6 AK7 C4BPA KMT2E IRF9 CXCL10 TGFB2 PSMD9 ENPP2 CD79B CXCL9 PRKCSH SLC7A10 AKT1 CMTM7 CD74 POLR1C VSTM1 MICB IKBKB BCL6 RILP DOCK2 PSMA5 ITGA1
IL5RA TRAF3IP2 PIK3CG C2 EPS8 SSC5D BTK APOBEC3H CXCL11 EXOSC4 PIK3CD MSH3 C9 BPIFA1 CARD9 ABCF3 NUP85 ART1 REG3G RO60 MST1R IL18BP PSMB2 CGAS SIRT2
BRAF TLR4 ARF1 IRS1 PSMB1 TPP2 BATF2 IRAK1 TAPBP ARPC5 DICER1 HDAC4 CFI BIRC3 TRIM62 RC3H2 IL17B TLR1 RNF168 PSMD13 DNAJA3 EREG LCN2 ST6GAL1 SLC16A1
TRIM56 KIF2B ITGA9 CCR9 KIF15 RFTN1 IRS2 F11R HMHB1 FZD5 SATB1 TAB3 FCGR2B IL10RB GBP6 MAP3K8 KIR2DL1 CD86 COLEC12 CORO1A CAPZA1 IL11 CD300LF CD247 VAMP7
OSBPL1A PSMB5 NRROS THEMIS2 LIMK1 RAB27A CEBPG S100A13 SBDS LILRA5 SEC24D EXOSC5 KITLG JAM3 UBE2D2 SELP ADAM9 LILRB3 TRIM26 MLST8 FCGR1BP GTPBP1 HLA-DOA ELMO2 COL1A1
VAV2 PTPN6 FGF7 WAS RBCK1 RIGI FCGR2A ACKR2 PRKCE DDX41 REL TPD52 IRAK2 TRIM21 CCR1 FOXN1 IL33R TRIB3 RPL22 MAP2K7 EMP2 FES IRF5 SELPLG KIF26A
RAET1L CSF3R FOXO4 CPLX2 PNP CD47 PTPRO FRS2 KIF18A IFNE HRAS AP2A2 BNIP3 SWAP70 HLA-DQB2 IFNW1 FRK MMP1 ELANE BATF3 CCL13 PSMA4 IFIT5 C5AR1 STAT6
ZBTB32 ARTN LCK IL27 CCL22 GRB2 SPON2 PIK3R2 XBP1 FOXP1 IL36G CTLA4 PATZ1 SLC7A8 XRCC6 CDC42 ZBP1 NKAP TLR8 CXCL16 KIF3C MERTK SEC24B FGF22 OAS1
CTPS1 CCL15 APOL1 LAT MAP3K7 IL36B CCL11 MAVS BTN3A1 H2BC11 KLHL6 PTX3 AKT1S1 WIPF2 SNCA EBI3 LIG1 FGF20 CAPZA2 CSF1 ITGAM ABCB5 SP3 DPP4 POLR3GL
ENAH TEC CANX BMPR1A CD34 MAP2K6 SLC7A2 SPP1 CTSW ARHGEF2 SHC1 DHRS2 EP300 SARM1 FGF23 PRLR PSMB9 PSMD2 UNC93B1 PSMA3 NPEPPS NOD2 RAET1G ADAMDEC1 CD36
ACTR2 MCM3AP GPER1 ATG5 LYST NTRK1 CLEC4M C5 SELE HSP90B1 PSMD10 MAP2K4 PRF1 PRG4 SKAP1 PLA2G6 IMPDH2 BCL2L1 LAMP3 PSMB6 CADM1 CD164 KIF11 CD8A CCL23
BLM PTPN22 BAK1 CXCL2 DYNC1I1 OSM PRKDC CRCP RAB4A APC FGF5 RAB7A GBP2 CR2 UBE2L6 GZMM TGFB1 TNFRSF17 PGLYRP2 TEK VAMP2 SPG21 ATP1B3 DEFB1 TRIM13
PDCD1LG2 MEF2A PRSS3 S1PR4 IFNA21 IL3 PTGDR2 CTSB TAB1 C1QBP IL18R1 IGLL1 PDGFB PDIA3 KAAG1 CACNA1F EGR1 FZD8 HDAC5 PPIL2 MX1 AGER MMP9 PSMC1 GSK3B
HLA-DRB1 JAK2 CALR CTSE CD300LB H2BC21 PLG TNFSF13B WASF2 HSP90AB1 MYO1F NCR3 TNFSF11 EGFR IFNA4 TNFAIP3 ITGB7 IL20 LILRB5 PRKAR2B NCSTN CASP8 IRAK4 MAP3K14 RAB35
CD44 DDX60 CCL18 KLRD1 LIF POLR3F PDGFRB SLC46A2 ULBP1 ADAR SLFN11 CDKN1A XRCC4 RNF19B CHST3 ONECUT1 CXCL8 STING1 CLU LOC102724334 PSMB8 IFI30 LILRB1 NUDCD1 LAT2
SLC3A2 TXN CEACAM6 TRIM32 RGS1 DDIT4 RPS19 IL34 FGFR1 CLEC4D RPS24 ACTR1B PSMB11 DEFB126 IL12A FCGR3B ADAM17 KLRF2 PSMA2 PDE1A OAS3 IL12B IL36A ARPC3 PSMC4
IL21 VTCN1 EDN3 LTB4R MICA NCK1 SPTA1 KLF6 C3 PFDN1 BTN3A2 NDRG1 VNN1 SH3GL2 GRAP2 DPP8 TYROBP HBEGF APOBEC3G NCKIPSD BSG PRKCB MYH2 SLC16A3 APOBEC1
ADCY7 DUSP4 SEMA7A ATP11C CDK1 ADGRE2 OAS2 ISG20 NFKB1 KIF4B JAM2 HLA-DQA2 POLR3C CST7 SYK BTC RAG1 PLCG2 FOXO3 SERPINB9 AZI2 POLR3B BLK PAX1 KIR2DL3
IL6R POLR3D TXK BTNL8 BNIP3L ATF1 ITK PLEKHA1 AP2B1 GEM PPBP GSK3A IRGM ILF3 NCKAP1L LRRC8A FCGRT HRH2 PDE1C BATF ADCY4 TRIM11 TRIM10 CHST4 AP2M1
SERPING1 CHIA ADSS1 ITPR3 CHD7 AKIRIN2 TAPBPL ARPC1A PSMC5 CNPY3 SLC16A8 CCL25 RPS17 MYO1G H2BC12 IREB2 CD24 LGMN CRHR1 PRKACA FGF6 CD2 MAPK14 AGO1 CD207
SEC24C HLA-DRB5 DOCK8 TANK CD40 RICTOR FKBP1A ENPP3 PDGFRA IL1RAP PMS2 RIPK2 THBD CD4 CMKLR1 SIGLEC15 DCSTAMP CCL26 IL20RB HHLA2 UBB ZNF175 FGF17 UBE2D1 DUSP6
C1QA IL33 EXOSC3 HLA-F PPP3R1 CCNB2 PTAFR EDA MYB ATP7A NECTIN1 JAK1 SUSD4 ADCY5 OLR1 SPEF2 SBNO2 ITGAX ICAM1 DEFB135 VAV3 C1RL IRF1 CEACAM8 ANXA3
KIR3DL1 NLRC4 GBP1 STAT5B GRK2 ZFP36L1 CRK MAP3K1 IL16 CXCL1 BST1 P2RX7 PDE1B CLEC4F MRE11 FKBP1B CD274 SIRPG DEFB121 IL32 PIN1 ERCC1 SEC24A PELI1 ISG15
TRIM27 SLAMF7 VCAM1 DEFB119 RAB33A FLT1 LEF1 ZNF683 APOBEC3C FADD B2M HDAC9 CCL27 CLCF1 PSMD7 ABCB9 ITCH TGFBR3 ADCY6 TNFSF13 HFE KIF13B IL36RN STAT1 NFATC1
TREML1 IL18 DEFB125 ADAM10 DEFA3 KL RAB3B NCK2 LYN PKNOX1 TIPE2 PMAIP1 CXCL6 RELB BCL2 IFNA7 PRG2 EPX RET SRPK1 GBP3 CCL17 ADCY2 C1S LTBR
GRB7 DEFB124 PSMF1 TNRC6A MYO9B IFNL4 HIF1A ULBP3 APOB DYNC1I2 MLH1 IFNA8 CHI3L2 IFI6 PYCARD TNFSF10 SBSPON CACNB4 MADCAM1 CD180 CRIP3 ZC3HAV1 STOML2 CNIH1 PAK1
TENM1 FYB1 TXLNA S100A9 PRKAR1B MYL11 CD83 ITGA3 CD7 ARHGDIB BAG6 CR1 IL21R ARHGEF5 MT1G DHX36 MAPK1 TUSC2 CYFIP2 BPI TAB2 TCF7 IL1RN STAT5A ATG12
AP2A1 PYDC1 CD40LG GPR65 FGA CKLF HLA-DPB1 AP1B1 ADCY3 DEFA5 RNF8 IFNA16 ILF2 BMX ADARB1 CD5 CFH CD3E IL31 SEC13 FGFR2 JUN TNFSF9 FN1 SEC31A
AIRE FANCC EXOSC6 MYH9 RIPK3 GAPT LY86 NFATC2 CCL24 CXCL5 PIK3C3 JAG1 IFI44L BECN1 PF4V1 FFAR2 NLRP4 ETS1 FGR RUNX2 RAET1E DOK2 DOCK1 KIF3A ZC3H8
FGF9 PIK3R1 IL18RAP GBF1 BLNK IFNL2 HCK TNK2 ADAM8 TNFRSF1B CCL19 CLEC4E PRG3 CD300LD TRAF2 FCER1G TYK2 RAB6A MATK ELK1 NFKB2 COL1A2 LTF MAP2K1 CTSK
ZP3 ELF4 MAP3K5 SEC61G TFEB C3AR1 PLPP4 IL37 NFKBIA CD1E SLC7A9 CD28 PLA2G1B EDN1 TNRC6C CTSL C8B TP53 CASP9 POLR2F DEFA4 CCL7 BTLA DEFB116 ROCK1
THEMIS LBP ERBB2 RHOH BRK1 PPP3CB STX11 ITPR1 PIP5K1C KCNN4 PANX1 SLC7A6 CREB1 CAV1 GPLD1 BCAP31 KCNJ8 EXOSC9 PAG1 IL13 NFIL3 SIN3A BCL2L11 IL4R F2
SELL PSMD14 TBKBP1 FCMR IMPDH1 PSMC2 HYAL2 APCS HERC5 PSMB7 ITGA5 ITGAV CBFB CYBB IL23A ACTB IFITM2 FGF8 ITPR2 POLR1D UBA52 NCR1 UNG RNASEL CFB
PSME4 PDCD1 ANGPT2 FCAR CEBPB GPI FCN2 PTPN11 NEDD4 STXBP3 CSF2 WASL H2BC1 PTPRC CX3CR1 C6 LGALS3 KIF5A ITGAL PLA2G3 ATP1B1 EOMES DCTN1 MEFV MDM2
KIF23 CYP11B1 TNFRSF13C PIK3CB RAB3C AP1G1 GPR15 RAG2 GNL1 PPIA CXCR1 NHEJ1 HPRT1 EDN2 GATA3 CD48 MSH6 RNF135 MTOR PROCR SMAD6 DCTN3 CFL1 SKAP2 CRP
RASGRP1 FUT7 CTSD TRPM4 SHH PSMA1 ZFP36L2 CRTC3 RAB8B S100A8 BTN3A3 IGSF6 YWHAB CD38 POLL HLA-E HRH1 ADCY9 RNF31 VASP PDPK1 GCNT3 POLQ ITGB1 CCR7
PSEN1 CD300C WIPF1 AKAP17A FGF18 NOTCH2 NLRP10 IK DCLRE1C RAB34 CD177 HMGB2 DYNC1LI2 PRKCG PRKD2 DYNC2LI1 SLA2 MAPK10 AZGP1 IFNA2 CD19 CCL21 TLR3 PROC PGLYRP3
KLC1 PML NRG2 ZEB1 PRSS2 PXDN MSH2 FGF3 DYNC2H1 IL5 SIRPB1 LAIR1 LY6D PADI4 FZD7 FAM111A XRCC5 LNPEP SIT1 PPARG PTEN UBC PSEN2 AGO2 GLI3
TINAGL1 ENDOU MALT1 CXCL14 CLEC4A CD3D POLR3A LIME1 CCR5 FCAMR INPPL1 OTULIN DEFB108B RPS6KB2 BMP6 CAMP PPP2R3C HLA-DPA1 YTHDF2 POLR2H VIPR1 BANK1 KIT CHUK ZBTB1
FOXJ1 TBX21 IL9 IFNG NLRX1 ZAP70 SLC11A1 PF4 CENPE MINK1 CTSG IL4 CBLB DEFB129 AGO4 FGF2 CLTC MAPKAPK2 PRELID1 CD14 PSMD8 TREM1 RPS27A PTK2B TRIM31
SIKE1 CD276 CD84 AP1S1 NLRC3 TUBB FBXO9 CRTAM FAS IGBP1 IFNB1 DHX58 SRMS SH2D1A MAG MILR1 TNFRSF21 TRIM8 CD3G KRT16 ANKRD17 ATM CLNK ACE UBD
CLEC5A KIF2A IL1B HLA-DQB1 CLEC10A SPACA3 FER SCG2 PSMD4 TMIGD2 CARD11 MSRB1 RORA RPS6KA2 KIF22 ELP1 CXCR4 NBN S100A14 TSC2 CRIP1 TLR10 STAT2 IFNL1 IL24
CD244 AP3B1 HMOX1 EDNRB DDOST CD70 KIF3B NOD1 ANGPT4 SEMA4A IRAG2 HSP90AA1 TNIP2 SMAD3 POU2AF1 IFITM1 MAPKAPK3 NCF1 AIF1 ORAI1 SEMA3C RFX1 TUBB4B KLC2 ITGA4
IPO7 DHX9 NLRP1 SLC40A1 PTK6 DUSP3 PNMA1 AHCY CCR2 IKBKG FCGR1A MPO TLR9 ERAP1 C4BPB NAIP SRF KIFAP3 IFNA6 ENPP1 IFIH1 NLRP12 LGR4 NFKBIB TRIM5
B4GALT1 IGF1R BPIFB3 RPL39 IL10 CFHR5 CDKN1B

Link: http://amigo.geneontology.org/amigo/term/GO:0002376
